PMC2848030__F6
Homo sapiens, Harmonizome dataset PFOCR Pathway Figure Associations 2024

How the presence of virus acts on innate immune system components, i.e (Pathway Figure Optical Character Recognition, )

Study: PMC2848030
Link: https://pfocr.wikipathways.org/figures/PMC2848030__F6.html
Set type: pathway
Association: protein-pathway associations extracted from figures in published literature
Measurement: association by literature curation

Genes (7):
STAT1, OAS2, IL6, OAS1, NCAM1, EGF, STAT2
